# immature gonad

Organism: Danio rerio
Source: ZFIN single-gene phenotypes, by affected structure or process
Aspect: zebrafish anatomy

Immature reproductive tissue that has not undergone final maturation into either testis or ovary. During gonadal development, the gonad may be  transiently intersexual where there is a  parallel presence of both oocytes and spermatocytes.

Genes whose perturbation gives this phenotype (10):
- cyp11c1 (cytochrome P450, family 11, subfamily C, polypeptide 1): (present) cyp11c1<ihb284/ihb284> (AB) ZDB-PUB-200403-205
- cyp19a1a (cytochrome P450 family 19 subfamily A member 1a): (absent) cyp19a1a<zf1031/zf1031> (AB) ZDB-PUB-170603-3
- ddx5 (DEAD-box helicase 5): (apoptotic process increased occurrence) ddx5<uy210/uy210> ZDB-PUB-200904-3; (apoptotic) ddx5<uy210/uy210> ZDB-PUB-200904-3
- dmrt1 (doublesex and mab-3 related transcription factor 1): (apoptotic process decreased process quality) dmrt1<zm00173004Tg/zm00173004Tg> ZDB-PUB-161215-23
- fgf24 (fibroblast growth factor 24): (germ line cell decreased amount) fgf24<uc47/uc47> (AB) ZDB-PUB-170906-1
- nr0b1 (nuclear receptor subfamily 0, group B, member 1): (decreased amount) nr0b1<zf716/zf716> (AB) ZDB-PUB-160610-17; (male gonad development increased occurrence) nr0b1<zf716/zf716> (AB) ZDB-PUB-160610-17; (male somatic sex determination increased occurrence) nr0b1<zf716/zf716> (AB) ZDB-PUB-160610-17; 9 more
- nr5a1a (nuclear receptor subfamily 5, group A, member 1a): (decreased size) nr5a1a<b1388/b1388> ZDB-PUB-210317-11
- nr5a1b (nuclear receptor subfamily 5, group A, member 1b): (decreased size) nr5a1b<b1389/b1389> ZDB-PUB-210317-11
- prmt5 (protein arginine methyltransferase 5): (apoptotic chromosome condensation increased occurrence) prmt5<ihb1994/ihb1994> (AB) ZDB-PUB-190920-3
- tdrd12 (tudor domain containing 12): (decreased amount) tdrd12<ihb223/ihb223> ZDB-PUB-170608-4

Identifier: ZFA:0005272
Synonyms: juvenile gonad; juvenile ovary
Parent terms: is a anatomical entity; is a multi-tissue structure; part of reproductive system
